microRNA set: SUMO ligase complex (GO:0106068)
Species: Homo sapiens
Database: miEAA, GO Annotations indirect mature

microRNAs (160):
hsa-let-7a-5p, hsa-let-7b-5p, hsa-let-7e-5p, hsa-let-7g-5p, hsa-miR-1-3p, hsa-miR-106a-5p, hsa-miR-106b-3p, hsa-miR-106b-5p, hsa-miR-1182, hsa-miR-1200, hsa-miR-1207-5p, hsa-miR-1238-3p, hsa-miR-1245b-5p, hsa-miR-1250-3p, hsa-miR-125a-3p, hsa-miR-125b-5p, hsa-miR-1286, hsa-miR-129-5p, hsa-miR-1301-3p, hsa-miR-130b-5p, hsa-miR-1470, hsa-miR-150-5p, hsa-miR-153-5p, hsa-miR-155-3p, hsa-miR-16-5p,
hsa-miR-17-5p, hsa-miR-186-3p, hsa-miR-186-5p, hsa-miR-188-5p, hsa-miR-18a-3p, hsa-miR-1913, hsa-miR-195-3p, hsa-miR-197-3p, hsa-miR-200c-3p, hsa-miR-20a-5p, hsa-miR-20b-5p, hsa-miR-214-3p, hsa-miR-223-3p, hsa-miR-302a-3p, hsa-miR-302b-3p, hsa-miR-302c-3p, hsa-miR-302d-3p, hsa-miR-302e, hsa-miR-3074-5p, hsa-miR-30c-5p, hsa-miR-30e-5p, hsa-miR-31-5p, hsa-miR-3124-3p, hsa-miR-3136-5p, hsa-miR-3140-5p,
hsa-miR-3142, hsa-miR-3149, hsa-miR-3158-3p, hsa-miR-3159, hsa-miR-32-3p, hsa-miR-324-3p, hsa-miR-324-5p, hsa-miR-331-3p, hsa-miR-361-3p, hsa-miR-3672, hsa-miR-3689d, hsa-miR-372-3p, hsa-miR-373-3p, hsa-miR-378a-5p, hsa-miR-3934-5p, hsa-miR-3973, hsa-miR-421, hsa-miR-423-3p, hsa-miR-4267, hsa-miR-4311, hsa-miR-4323, hsa-miR-4426, hsa-miR-4436b-3p, hsa-miR-4438, hsa-miR-4439,
hsa-miR-4501, hsa-miR-4504, hsa-miR-4514, hsa-miR-452-3p, hsa-miR-4524a-3p, hsa-miR-4524b-3p, hsa-miR-4632-5p, hsa-miR-4645-5p, hsa-miR-4647, hsa-miR-4662b, hsa-miR-4667-3p, hsa-miR-4673, hsa-miR-4685-5p, hsa-miR-4692, hsa-miR-4697-3p, hsa-miR-4707-3p, hsa-miR-4711-5p, hsa-miR-4730, hsa-miR-4753-3p, hsa-miR-4753-5p, hsa-miR-4763-3p, hsa-miR-483-3p, hsa-miR-5003-5p, hsa-miR-500b-3p, hsa-miR-5197-5p,
hsa-miR-519d-3p, hsa-miR-520a-3p, hsa-miR-520b-3p, hsa-miR-520c-3p, hsa-miR-520d-3p, hsa-miR-520e-3p, hsa-miR-520g-3p, hsa-miR-520h, hsa-miR-526b-3p, hsa-miR-539-5p, hsa-miR-542-3p, hsa-miR-548u, hsa-miR-551b-5p, hsa-miR-6132, hsa-miR-627-3p, hsa-miR-642a-3p, hsa-miR-642b-3p, hsa-miR-6507-3p, hsa-miR-652-3p, hsa-miR-664a-3p, hsa-miR-670-3p, hsa-miR-6721-5p, hsa-miR-6735-5p, hsa-miR-6749-3p, hsa-miR-6753-5p,
hsa-miR-6789-3p, hsa-miR-6795-3p, hsa-miR-6796-3p, hsa-miR-6808-5p, hsa-miR-6817-3p, hsa-miR-6826-3p, hsa-miR-6836-5p, hsa-miR-6837-5p, hsa-miR-6851-5p, hsa-miR-6864-3p, hsa-miR-6873-3p, hsa-miR-6879-5p, hsa-miR-6880-5p, hsa-miR-6886-5p, hsa-miR-6887-3p, hsa-miR-6893-5p, hsa-miR-708-5p, hsa-miR-7108-3p, hsa-miR-7110-3p, hsa-miR-7112-3p, hsa-miR-7151-3p, hsa-miR-7152-5p, hsa-miR-7161-5p, hsa-miR-764, hsa-miR-7843-5p,
hsa-miR-7847-3p, hsa-miR-7854-3p, hsa-miR-7855-5p, hsa-miR-8055, hsa-miR-8087, hsa-miR-873-5p, hsa-miR-92a-3p, hsa-miR-93-5p, hsa-miR-940, hsa-miR-943
